Organism: Homo sapiens
Source: Enrichr library Rummagene transcription factors
Set type: gene sets mined from supplementary tables of open-access papers
Resource: https://rummagene.com/

Genes (33):
- ACYP2 (acylphosphatase 2)
- AP5Z1 (adaptor related protein complex 5 subunit zeta 1)
- BACE2 (beta-secretase 2)
- BIRC3 (baculoviral IAP repeat containing 3)
- CEACAM1 (CEA cell adhesion molecule 1)
- CEACAM21 (CEA cell adhesion molecule 21)
- CEACAM5 (CEA cell adhesion molecule 5)
- CEACAM6 (CEA cell adhesion molecule 6)
- CEACAM7 (CEA cell adhesion molecule 7)
- ERAP1 (endoplasmic reticulum aminopeptidase 1)
- FGF5 (fibroblast growth factor 5)
- GJB3 (gap junction protein beta 3)
- LEPR (leptin receptor)
- MMP13 (matrix metallopeptidase 13)
- MRS2 (magnesium transporter MRS2)
- NFKBIE (NFKB inhibitor epsilon)
- OPN3 (opsin 3)
- PSG1 (pregnancy specific beta-1-glycoprotein 1)
- PSG3 (pregnancy specific beta-1-glycoprotein 3)
- PSG4 (pregnancy specific beta-1-glycoprotein 4)
- PSG6 (pregnancy specific beta-1-glycoprotein 6)
- PSG7 (pregnancy specific beta-1-glycoprotein 7)
- PSG8 (pregnancy specific beta-1-glycoprotein 8)
- PSG9 (pregnancy specific beta-1-glycoprotein 9)
- PTPRR (protein tyrosine phosphatase receptor type R)
- RAB4A (RAB4A, member RAS oncogene family)
- SLC35F5 (solute carrier family 35 member F5)
- SLC6A6 (solute carrier family 6 member 6)
- TGFA (transforming growth factor alpha)
- TIMP3 (TIMP metallopeptidase inhibitor 3)
- ZNF23 (zinc finger protein 23)
- ZNF268 (zinc finger protein 268)
- ZNF484 (zinc finger protein 484)

Gene set: PMC3683358-NIHMS463907-supplement-2.pdf-5-EPAS1 EPAS1
Study: PMC3683358
